GO term: cAMP-dependent protein kinase regulator activity
Species: Rattus norvegicus
Database: Gene Ontology annotations
Description: Modulation of the activity of the enzyme cAMP-dependent protein kinase.
Identifier: GO:0008603
Synonyms: 3',5' cAMP-dependent protein kinase regulator activity; 3',5'-cAMP-dependent protein kinase regulator activity; adenosine 3',5'-cyclophosphate-dependent protein kinase regulator activity; cyclic AMP-dependent protein kinase regulator activity
Parent terms: is a protein kinase regulator activity
Child terms with annotated genes: cAMP-dependent protein kinase inhibitor activity (11)
Aspect: molecular function
Evidence codes: IDA direct assay; IEA electronic annotation; ISO sequence orthology; TAS traceable author statement

Genes annotated directly (5):
- Prkag2 (protein kinase AMP-activated non-catalytic subunit gamma 2): enables, IEA; ISO
- Prkar1a (protein kinase cAMP-dependent type I regulatory subunit alpha): enables, IDA PMID:11907174; TAS PMID:12088872; IDA PMID:16816331; IEA; 1 more
- Prkar1b (protein kinase cAMP-dependent type I regulatory subunit beta): enables, IDA PMID:11907174; IDA PMID:16816331; IEA; ISO
- Prkar2a (protein kinase cAMP-dependent type II regulatory subunit alpha): enables, IDA PMID:11907174; IDA PMID:16816331; IEA; ISO
- Prkar2b (protein kinase cAMP-dependent type II regulatory subunit beta): enables, IDA PMID:11907174; IDA PMID:16816331; IEA; ISO

Further genes annotated to more specific terms (6):
- Pkia (cAMP-dependent protein kinase inhibitor alpha)
- Rab13 (RAB13, member RAS oncogene family)
- Pkib (cAMP-dependent protein kinase inhibitor beta)
- Pja2 (praja ring finger ubiquitin ligase 2)
- LOC134479283 (cAMP-dependent protein kinase inhibitor gamma-like)
- Pkig (cAMP-dependent protein kinase inhibitor gamma)
